Organism: Homo sapiens
Source: Enrichr library Rummagene transcription factors
Set type: gene sets mined from supplementary tables of open-access papers
Resource: https://rummagene.com/

Genes (37):
STMN1, PLCB2, LIG3, PCMTD1, ARPC4, PHKG2, PACSIN2, F13A1, CAV1, SNRNP200, GLS, SH3BP1, SERPINB1, ANO6, ARPC2, ALDOA, ORM1, CFAP47, AHCY, ISY1, TMEM97, VBP1, S100A13, MAPKAPK2, WDR18,
RPL19, FRMD4A, ENDOD1, PICALM, RAB26, TEX10, ABR, ORM2, SP100, ISY1-RAB43, ALB, LRP1

Gene list: PMC4021518-bjc2014169x4.xls-MITF targets-Identified MITF Targets MITF
Study: PMC4021518
